# CIS-RESVERATROL

Organism: Homo sapiens
Source: Probes & Drugs

Targets (24):
- KDM4E (lysine demethylase 4E): biochemical pActivity 4.72
- SMN1 (survival of motor neuron 1, telomeric): biochemical pActivity 4.85
- MEN1 (menin 1): biochemical pActivity 4.9
- PKM (pyruvate kinase M1/2): biochemical pActivity 5.5
- MAOB (monoamine oxidase B): biochemical pActivity 4.21
- ALOX15 (arachidonate 15-lipoxygenase): biochemical pActivity 4.7
- LMNA (lamin A/C): biochemical pActivity 5.35
- MAPT (microtubule associated protein tau): biochemical pActivity 4.85
- USP2 (ubiquitin specific peptidase 2): biochemical pActivity 5.0
- CYP1A2 (cytochrome P450 family 1 subfamily A member 2): biochemical pActivity 6.45
- CYP3A4 (cytochrome P450 family 3 subfamily A member 4): biochemical pActivity 5.55
- PHKA2 (phosphorylase kinase regulatory subunit alpha 2): biochemical pActivity 5.6
- TP53 (tumor protein p53): biochemical pActivity 5.25
- KMT2A (lysine methyltransferase 2A): biochemical pActivity 4.9
- CYP2C19 (cytochrome P450 family 2 subfamily C member 19): biochemical pActivity 8.6
- HSD17B10 (hydroxysteroid 17-beta dehydrogenase 10): biochemical pActivity 4.9
- CYP2C9 (cytochrome P450 family 2 subfamily C member 9): biochemical pActivity 4.8
- CYP2D6 (cytochrome P450 family 2 subfamily D member 6 (gene/pseudogene)): biochemical pActivity 5.0
- THPO (thrombopoietin): biochemical pActivity 4.9
- ALDH1A1 (aldehyde dehydrogenase 1 family member A1): biochemical pActivity 4.72
- HPGD (15-hydroxyprostaglandin dehydrogenase): biochemical pActivity 4.62
- HIF1A (hypoxia inducible factor 1 subunit alpha): biochemical pActivity 5.2
- LEF: biochemical pActivity 4.9
- RORC (RAR related orphan receptor C): biochemical pActivity 5.18
